# GARP complex

Organism: Canis lupus familiaris
Source: Gene Ontology annotations
Aspect: cellular component
Evidence codes: IBA biological aspect of ancestor; IEA electronic annotation

A quatrefoil tethering complex required for retrograde traffic from the early endosome back to the late Golgi and biogenesis of cytoplasmic vesicles.

Genes annotated directly (6):
- VPS52 (VPS52 subunit of GARP complex): part of, IBA; IEA
- VPS51 (VPS51 subunit of GARP complex): part of, IBA; IEA
- A0A8I3MYL0: part of, IBA; IEA
- VPS54 (VPS54 subunit of GARP complex): part of, IEA; IBA
- VPS53 (VPS53 subunit of GARP complex): part of, IEA; IBA
- EIPR1 (EARP complex and GARP complex interacting protein 1): colocalizes with, IEA

Identifier: GO:0000938
Synonyms: Golgi associated retrograde protein complex; VFT tethering complex; Vps fifty three tethering complex
Parent terms: is a vesicle tethering complex; part of Golgi apparatus; part of cytoplasmic vesicle
